# Aprobarbital

Organism: Homo sapiens
Source: Harmonizome dataset DrugBank Drug Targets
Set type: drug
Association: protein-drug associations by manual literature curation
Measurement: association by literature curation

Genes (10):
- GRIA2 (glutamate ionotropic receptor AMPA type subunit 2)
- GABRA5 (gamma-aminobutyric acid type A receptor subunit alpha5)
- GABRA2 (gamma-aminobutyric acid type A receptor subunit alpha2)
- CHRNA4 (cholinergic receptor nicotinic alpha 4 subunit)
- CHRNA7 (cholinergic receptor nicotinic alpha 7 subunit)
- GABRA3 (gamma-aminobutyric acid type A receptor subunit alpha3)
- GRIK2 (glutamate ionotropic receptor kainate type subunit 2)
- GABRA4 (gamma-aminobutyric acid type A receptor subunit alpha4)
- GABRA1 (gamma-aminobutyric acid type A receptor subunit alpha1)
- GABRA6 (gamma-aminobutyric acid type A receptor subunit alpha6)

Link: http://www.drugbank.ca/drugs/DB01352
